Disease: visceral heterotaxy 14
Species: Homo sapiens
Database: Rat Genome Database disease ontology annotations
Description: A visceral heterotaxy that has material basis in homozygous or compound heterozygous mutation in the C1ORF127 gene on chromosome 1p36.
Identifier: DOID:0061123
Synonyms: HETEROTAXY, VISCERAL, 14, AUTOSOMAL; HTX14
Parent terms: is a Visceroatrial Heterotaxy, Autosomal Recessive
Evidence codes: IAGP association of genotype and phenotype

Genes annotated directly (1):
- CIROZ (ciliated left-right organizer protein containing ZP-N domains): IAGP from ClinVar; IAGP from OMIM; IAGP from ClinVar PMID:25741868; 1 more
